# XPC

Organism: Homo sapiens
Source: miEAA, miRTarBase mature

microRNAs (33):
hsa-miR-103a-3p, hsa-miR-107, hsa-miR-1184, hsa-miR-1306-5p, hsa-miR-155-5p, hsa-miR-25-3p, hsa-miR-3065-3p, hsa-miR-3135b, hsa-miR-331-3p, hsa-miR-3649, hsa-miR-3652, hsa-miR-4430, hsa-miR-4446-3p, hsa-miR-4453, hsa-miR-4492, hsa-miR-4498, hsa-miR-4538, hsa-miR-4732-3p, hsa-miR-4750-3p, hsa-miR-4757-5p, hsa-miR-483-5p, hsa-miR-492, hsa-miR-5001-5p, hsa-miR-505-5p, hsa-miR-5193,
hsa-miR-5196-3p, hsa-miR-6744-3p, hsa-miR-6801-3p, hsa-miR-6810-3p, hsa-miR-6846-3p, hsa-miR-6859-3p, hsa-miR-6878-3p, hsa-miR-762
